Organism: Mus musculus
Source: Enrichr library MGI Mammalian Phenotype 2017
Set type: genes associated with a phenotype

Genes (9):
Lgi4, Cacna2d2, Clcn2, Ndrg2, Hepacam, Aqp4, Tlr4, Mlc1, Ccr5

Gene set: MP:0003690 abnormal glial cell physiology
